Organism: Homo sapiens
Source: miEAA, miRTarBase mature

microRNAs (10):
- hsa-let-7b-5p
- hsa-let-7c-5p
- hsa-miR-1-3p
- hsa-miR-125b-5p
- hsa-miR-296-3p
- hsa-miR-324-3p
- hsa-miR-335-5p
- hsa-miR-615-3p
- hsa-miR-744-5p
- hsa-miR-877-5p

microRNA set: SLC25A1
